Organism: Homo sapiens
Source: Enrichr library Virus-Host PPI P-HIPSTer 2020
Set type: human proteins that interact, or are predicted to interact, with a virus or viral protein
Resource: http://phipster.org/

Genes (40):
- CDK2 (cyclin dependent kinase 2)
- DNM3 (dynamin 3)
- RAD23B (RAD23 nucleotide excision repair protein B)
- FN1 (fibronectin 1)
- YWHAQ (tyrosine 3-monooxygenase/tryptophan 5-monooxygenase activation protein theta)
- PIK3R3 (phosphoinositide-3-kinase regulatory subunit 3)
- ARHGEF4 (Rho guanine nucleotide exchange factor 4)
- CSNK2A1 (casein kinase 2 alpha 1)
- MARVELD2 (MARVEL domain containing 2)
- IQCF5 (IQ motif containing F5)
- YWHAH (tyrosine 3-monooxygenase/tryptophan 5-monooxygenase activation protein eta)
- SRC (SRC proto-oncogene, non-receptor tyrosine kinase)
- UBC (ubiquitin C)
- HBM (hemoglobin subunit mu)
- UBD (ubiquitin like modifier D)
- STAT1 (signal transducer and activator of transcription 1)
- HSP90AA1 (heat shock protein 90 alpha family class A member 1)
- STAT3 (signal transducer and activator of transcription 3)
- GRB2 (growth factor receptor bound protein 2)
- YWHAB (tyrosine 3-monooxygenase/tryptophan 5-monooxygenase activation protein beta)
- DNM1 (dynamin 1)
- YWHAG (tyrosine 3-monooxygenase/tryptophan 5-monooxygenase activation protein gamma)
- APC (APC regulator of Wnt signaling pathway)
- ATM (ATM serine/threonine kinase)
- PFDN1 (prefoldin subunit 1)
- HSPA5 (heat shock protein family A (Hsp70) member 5)
- GSK3B (glycogen synthase kinase 3 beta)
- EP300 (EP300 lysine acetyltransferase)
- MTSS2 (MTSS I-BAR domain containing 2)
- ROCK1 (Rho associated coiled-coil containing protein kinase 1)
- RPRD1B (regulation of nuclear pre-mRNA domain containing 1B)
- SFN (stratifin)
- APP (amyloid beta precursor protein)
- TRIB3 (tribbles pseudokinase 3)
- YWHAZ (tyrosine 3-monooxygenase/tryptophan 5-monooxygenase activation protein zeta)
- MAFG (MAF bZIP transcription factor G)
- YWHAE (tyrosine 3-monooxygenase/tryptophan 5-monooxygenase activation protein epsilon)
- HBQ1 (hemoglobin subunit theta 1)
- SPTAN1 (spectrin alpha, non-erythrocytic 1)
- BAG3 (BAG cochaperone 3)

Gene list: Langat virus membrane-associated glycoprotein precursor
